Disease: Gonadal Disorders
Species: Homo sapiens
Database: DisGeNET, all sources
UMLS: C0018050
Class: Disease or Syndrome

Score below 0.1, mostly text-mined (6):
NR5A1, AFP, FSHR, PRL, SRY, CBX2
